# Lificiguat

Organism: Homo sapiens
Source: Probes & Drugs

Targets (32):
- ALDH1A1 (aldehyde dehydrogenase 1 family member A1): biochemical pActivity 4.57
- ALOX15 (arachidonate 15-lipoxygenase): biochemical pActivity 4.8
- BLM (BLM RecQ like helicase): biochemical pActivity 5.05
- CHRM1 (cholinergic receptor muscarinic 1): biochemical pActivity 4.55
- CREBBP (CREB binding lysine acetyltransferase): cellular pActivity 5.89
- CYP1A2 (cytochrome P450 family 1 subfamily A member 2): biochemical pActivity 5.8
- CYP2C19 (cytochrome P450 family 2 subfamily C member 19): biochemical pActivity 5.0
- CYP2C9 (cytochrome P450 family 2 subfamily C member 9): biochemical pActivity 4.5
- CYP2D6 (cytochrome P450 family 2 subfamily D member 6 (gene/pseudogene)): biochemical pActivity 4.4
- CYP3A4 (cytochrome P450 family 3 subfamily A member 4): biochemical pActivity 4.9
- EP300 (EP300 lysine acetyltransferase): cellular pActivity 5.89
- EPAS1 (endothelial PAS domain protein 1): cellular pActivity 4.85
- EZH2 (enhancer of zeste 2 polycomb repressive complex 2 subunit): inhibitor
- FFP: biochemical pActivity 5.09
- GFER (growth factor, augmenter of liver regeneration): biochemical pActivity 5.0
- GMNN (geminin DNA replication inhibitor): biochemical pActivity 4.9
- GUCY1A1 (guanylate cyclase 1 soluble subunit alpha 1): activator
- GUCY1A2 (guanylate cyclase 1 soluble subunit alpha 2): activator
- GUCY1B1 (guanylate cyclase 1 soluble subunit beta 1): activator
- HIF1A (hypoxia inducible factor 1 subunit alpha): inhibitor; biochemical pActivity 4.9; cellular pActivity 5.62
- HPGD (15-hydroxyprostaglandin dehydrogenase): biochemical pActivity 4.45
- HSD17B10 (hydroxysteroid 17-beta dehydrogenase 10): biochemical pActivity 4.5
- KDM4E (lysine demethylase 4E): biochemical pActivity 4.5
- LMNA (lamin A/C): biochemical pActivity 4.95
- MAPT (microtubule associated protein tau): biochemical pActivity 4.6
- NFKB1 (nuclear factor kappa B subunit 1): biochemical pActivity 5.05
- NFO: biochemical pActivity 6.85
- PDE5A (phosphodiesterase 5A): biochemical pActivity 4.5
- PMP22 (peripheral myelin protein 22): biochemical pActivity 4.42
- PTPN11 (protein tyrosine phosphatase non-receptor type 11): biochemical pActivity 4.25
- TGR: biochemical pActivity 4.3
- TP53 (tumor protein p53): biochemical pActivity 4.7
